Organism: Dictyostelium discoideum
Source: Gene Ontology annotations
Aspect: biological process
Evidence codes: IBA biological aspect of ancestor

Genes annotated directly (1):
- parG (poly glycohydrolase): involved in, IBA

GO term: ATP generation from poly-ADP-D-ribose
The process of generating ATP in the nucleus from poly-ADP-D-ribose. Nuclear ATP generation is required for extensive chromatin remodeling events that are energy-consuming.
Identifier: GO:1990966
Parent terms: is a macromolecule metabolic process; is a ATP metabolic process
